Dermal Papilla cell, Skin
Mus musculus, CellMarker 2.0

Cell Ontology: CL:0000346
Papers: Lef19 expression in fibroblasts maintains developmental potential in adult skin to regenerate wounds. eLife 2020 (PMID 32990218)
Tissue: Skin
Condition: normal

Marker genes (3):
- Inhba (inhibin beta-A): experiment (PMID 32990218)
- Alpl (alkaline phosphatase, liver/bone/kidney): experiment (PMID 32990218)
- Corin (corin, serine peptidase): experiment (PMID 32990218)
